Organism: Homo sapiens
Source: Harmonizome dataset GeneSigDB Published Gene Signatures
Set type: PubMedID
Association: gene-PubMedID associations by PubMedID of publication reporting gene signature
Measurement: association by data aggregation

Genes (126):
- SLC24A4 (solute carrier family 24 member 4)
- RHO (rhodopsin)
- PECAM1 (platelet and endothelial cell adhesion molecule 1)
- CAV2 (caveolin 2)
- CCL5 (C-C motif chemokine ligand 5)
- SPINT2 (serine peptidase inhibitor, Kunitz type 2)
- CD40 (CD40 molecule)
- PLP2 (proteolipid protein 2)
- SYPL1 (synaptophysin like 1)
- CGRRF1 (cell growth regulator with ring finger domain 1)
- HLA-G (major histocompatibility complex, class I, G)
- SYT11 (synaptotagmin 11)
- SLC6A20 (solute carrier family 6 member 20)
- PGAP4 (post-GPI attachment to proteins GalNAc transferase 4)
- RARRES2 (retinoic acid receptor responder 2)
- NPR3 (natriuretic peptide receptor 3)
- BACE2 (beta-secretase 2)
- SLCO3A1 (solute carrier organic anion transporter family member 3A1)
- C3orf52 (chromosome 3 open reading frame 52)
- ITGA6 (integrin subunit alpha 6)
- HLA-DPB1 (major histocompatibility complex, class II, DP beta 1)
- TEX264 (testis expressed 264, ER-phagy receptor)
- HACD1 (3-hydroxyacyl-CoA dehydratase 1)
- GP9 (glycoprotein IX platelet)
- SLC39A4 (solute carrier family 39 member 4)
- HLA-DMA (major histocompatibility complex, class II, DM alpha)
- TNFRSF1A (TNF receptor superfamily member 1A)
- CD4 (CD4 molecule)
- SLC16A3 (solute carrier family 16 member 3)
- CXCR1 (C-X-C motif chemokine receptor 1)
- VANGL1 (VANGL planar cell polarity protein 1)
- DAD1 (defender against cell death 1)
- NPDC1 (neural proliferation, differentiation and control 1)
- SYNJ2BP (synaptojanin 2 binding protein)
- TREML2 (triggering receptor expressed on myeloid cells like 2)
- PCDH20 (protocadherin 20)
- ATP2A3 (ATPase sarcoplasmic/endoplasmic reticulum Ca2+ transporting 3)
- AGPAT2 (1-acylglycerol-3-phosphate O-acyltransferase 2)
- MLC1 (modulator of VRAC current 1)
- DHCR24 (24-dehydrocholesterol reductase)
- BTN3A3 (butyrophilin subfamily 3 member A3)
- ARHGAP42 (Rho GTPase activating protein 42)
- CD9 (CD9 molecule)
- ARMCX1 (armadillo repeat containing X-linked 1)
- ROBO3 (roundabout guidance receptor 3)
- TRAM1 (translocation associated membrane protein 1)
- CD69 (CD69 molecule)
- FCER1A (Fc epsilon receptor Ia)
- TMEM63A (transmembrane protein 63A)
- GALNT14 (polypeptide N-acetylgalactosaminyltransferase 14)
- INSIG2 (insulin induced gene 2)
- GPR171 (G protein-coupled receptor 171)
- NAT8 (N-acetyltransferase 8 (putative))
- VAMP3 (vesicle associated membrane protein 3)
- PLXDC2 (plexin domain containing 2)
- NDUFA5 (NADH:ubiquinone oxidoreductase subunit A5)
- ANPEP (alanyl aminopeptidase, membrane)
- CATSPER1 (cation channel sperm associated 1)
- RAMP1 (receptor activity modifying protein 1)
- SSR1 (signal sequence receptor subunit 1)
- SLC29A3 (solute carrier family 29 member 3)
- RTN4R (reticulon 4 receptor)
- SLC67A1 (solute carrier family 67 member 1)
- SCAMP2 (secretory carrier membrane protein 2)
- GPD2 (glycerol-3-phosphate dehydrogenase 2)
- PNKD (PNKD metallo-beta-lactamase domain containing)
- SLC44A1 (solute carrier family 44 member 1)
- NT5C3A (5'-nucleotidase, cytosolic IIIA)
- LAT2 (linker for activation of T cells family member 2)
- HLA-E (major histocompatibility complex, class I, E)
- PPBP (pro-platelet basic protein)
- CAV1 (caveolin 1)
- MICA (MHC class I polypeptide-related sequence A)
- TRPM4 (transient receptor potential cation channel subfamily M member 4)
- ADGRG1 (adhesion G protein-coupled receptor G1)
- XYLT2 (xylosyltransferase 2)
- PTAFR (platelet activating factor receptor)
- NRP1 (neuropilin 1)
- TM2D2 (TM2 domain containing 2)
- ST8SIA2 (ST8 alpha-N-acetyl-neuraminide alpha-2,8-sialyltransferase 2)
- MEST (mesoderm specific transcript)
- NINJ2 (ninjurin 2)
- SLC2A6 (solute carrier family 2 member 6)
- PTGER3 (prostaglandin E receptor 3)
- ADAM10 (ADAM metallopeptidase domain 10)
- GJA4 (gap junction protein alpha 4)
- PF4 (platelet factor 4)
- ARL6IP5 (ARF like GTPase 6 interacting protein 5)
- EMD (emerin)
- TLR9 (toll like receptor 9)
- SDF2L1 (stromal cell derived factor 2 like 1)
- ITGA2B (integrin subunit alpha 2b)
- IL9R (interleukin 9 receptor)
- ICAM2 (intercellular adhesion molecule 2)
- GP1BA (glycoprotein Ib platelet subunit alpha)
- STXBP2 (syntaxin binding protein 2)
- TMEM40 (transmembrane protein 40)
- CD99L2 (CD99 molecule like 2)
- ATP13A2 (ATPase cation transporting 13A2)
- SUCNR1 (succinate receptor 1)
- IL21R (interleukin 21 receptor)
- STARD3NL (STARD3 N-terminal like)
- IFITM3 (interferon induced transmembrane protein 3)
- PPIB (peptidylprolyl isomerase B)
- IFITM2 (interferon induced transmembrane protein 2)
- HLA-DRB5 (major histocompatibility complex, class II, DR beta 5)
- LAT (linker for activation of T cells)
- TSPAN15 (tetraspanin 15)
- COMT (catechol-O-methyltransferase)
- TNFRSF14 (TNF receptor superfamily member 14)
- ROBO2 (roundabout guidance receptor 2)
- RNF130 (ring finger protein 130)
- MYCT1 (MYC target 1)
- TSPAN18 (tetraspanin 18)
- MDK (midkine)
- PDIA4 (protein disulfide isomerase family A member 4)
- LST1 (leukocyte specific transcript 1)
- LY6G5C (lymphocyte antigen 6 family member G5C)
- CD84 (CD84 molecule)
- VSIG2 (V-set and immunoglobulin domain containing 2)
- STOM (stomatin)
- FUT8 (fucosyltransferase 8)
- APOB (apolipoprotein B)
- SELP (selectin P)
- PTPRCAP (protein tyrosine phosphatase receptor type C associated protein)
- FCER1G (Fc epsilon receptor Ig)

Set: 17192395-TableS1
Study: PMID:17192395
Link: http://genesigdb.org/genesigdb/signaturedetail.jsp?signatureId=17192395-TableS1
